Organism: Rattus norvegicus
Source: Gene Ontology annotations
Aspect: molecular function
Evidence codes: IEA electronic annotation; ISO sequence orthology

Genes annotated directly (1):
- Polr1e (RNA polymerase I subunit E): enables, IEA; ISO

GO term: RNA polymerase I general transcription initiation factor binding
Binding to an RNA polymerase I transcription factor, a protein required to initiate or regulate transcription by RNA polymerase I.
Identifier: GO:0001179
Parent terms: is a general transcription initiation factor binding
